# TG(20:1(11Z)/18:4(6Z,9Z,12Z,15Z)/20:3n6)

Organism: Homo sapiens
Source: Harmonizome dataset HMDB Metabolites of Enzymes
Set type: metabolite
Association: protein-metabolite associations by manual literature curation
Measurement: association by literature curation

Genes (34):
- PNPLA4 (patatin like domain 4, phospholipase and triacylglycerol lipase)
- P4HB (prolyl 4-hydroxylase subunit beta)
- CES1 (carboxylesterase 1)
- DGAT1 (diacylglycerol O-acyltransferase 1)
- MGLL (monoglyceride lipase)
- CPT1A (carnitine palmitoyltransferase 1A)
- PNLIPRP1 (pancreatic lipase related protein 1)
- LIPE (lipase E, hormone sensitive type)
- CETP (cholesteryl ester transfer protein)
- CPT2 (carnitine palmitoyltransferase 2)
- LIPG (lipase G, endothelial type)
- MOGAT3 (monoacylglycerol O-acyltransferase 3)
- PNLIP (pancreatic lipase)
- LIPA (lipase A, lysosomal acid type)
- CD36 (CD36 molecule (CD36 blood group))
- MOGAT2 (monoacylglycerol O-acyltransferase 2)
- PLB1 (phospholipase B1)
- MTTP (microsomal triglyceride transfer protein)
- SLC27A1 (solute carrier family 27 member 1)
- MOGAT1 (monoacylglycerol O-acyltransferase 1)
- PNPLA3 (patatin like domain 3, 1-acylglycerol-3-phosphate O-acyltransferase)
- DGAT2 (diacylglycerol O-acyltransferase 2)
- PNLIPRP2 (pancreatic lipase related protein 2 (gene/pseudogene))
- APOA4 (apolipoprotein A4)
- APOA1 (apolipoprotein A1)
- APOA5 (apolipoprotein A5)
- LIPF (lipase F, gastric type)
- APOE (apolipoprotein E)
- APOC3 (apolipoprotein C3)
- LPL (lipoprotein lipase)
- CEL (carboxyl ester lipase)
- APOB (apolipoprotein B)
- CPT1B (carnitine palmitoyltransferase 1B)
- LIPC (lipase C, hepatic type)

Link: http://www.hmdb.ca/metabolites/HMDB50763
